microRNA set: GO0042612 mhc class i protein complex
Species: Homo sapiens
Database: miEAA, miRWalk GO mature

microRNAs (23):
- hsa-miR-146a-5p
- hsa-miR-34a-5p
- hsa-miR-9-5p
- hsa-miR-484
- hsa-let-7e-5p
- hsa-miR-183-5p
- hsa-miR-1-3p
- hsa-miR-93-5p
- hsa-miR-423-3p
- hsa-miR-34c-5p
- hsa-miR-375-3p
- hsa-miR-124-3p
- hsa-miR-152-3p
- hsa-miR-335-5p
- hsa-miR-615-3p
- hsa-miR-520b-3p
- hsa-miR-148a-3p
- hsa-miR-148b-3p
- hsa-miR-128-3p
- hsa-miR-92a-3p
- hsa-miR-296-3p
- hsa-miR-373-3p
- hsa-miR-877-3p
